# tongue carcinoma

Organism: Homo sapiens
Source: Rat Genome Database disease ontology annotations
Evidence codes: IEP expression pattern

A tongue cancer that derives from epithelial cells that cover the surface of the tongue.

Genes annotated directly (1):
- BUB1B (BUB1 mitotic checkpoint serine/threonine kinase B): IEP PMID:20204288

Identifier: DOID:0080641
Parent terms: is a carcinoma; is a tongue cancer
